Organism: Homo sapiens
Source: Enrichr library Rare Diseases AutoRIF Gene Lists
Set type: genes associated with a disease
Resource: https://amp.pharm.mssm.edu/geneshot/

Genes (22):
ACE, ACTA2, AIDA, AKR1B1, BCR, CAD, CHAD, EGFR, GNAQ, KY, MAG, MMD, MOS, MTHFR, MTOR, NF1, PALM, PTEN, RNF213, SLC35B4, SRI, STAT3

Gene set: PHACE syndrome
